Organism: Sus scrofa
Source: Gene Ontology annotations
Aspect: biological process
Evidence codes: IBA biological aspect of ancestor

Genes annotated directly (1):
- PTCRA (pre T cell antigen receptor alpha): involved in, IBA

GO term: negative regulation of thymocyte apoptotic process
Any process that stops, prevents, or reduces the frequency, rate or extent of thymocyte death by apoptotic process.
Identifier: GO:0070244
Synonyms: down regulation of thymocyte apoptosis; down-regulation of thymocyte apoptosis; downregulation of thymocyte apoptosis
Parent terms: is a negative regulation of T cell apoptotic process; is a regulation of thymocyte apoptotic process
Regulates: negatively regulates thymocyte apoptotic process
